# ZNF616 (zinc finger protein 616)

Organism: Homo sapiens
Source: ChEA3 tissue library, osteoblast
Content: genes co-expressed with the factor in samples of this tissue

Co-expressed genes (300):
DNAJC3, SLC33A1, WDR47, TMEM181, RAB3GAP2, MAN1A2, WWP1, BTBD7, ZNF542P, PLEKHA8, UBR3, FNDC3B, EDEM3, RAB6A, USP38, HOOK3, RELCH, ZBTB11, MTMR9, TMED7, MFAP3, EVI5, KDM5B, ZNF491, TMTC3,
STAM2, DHX29, GNAQ, KLHL28, SETD7, ZFP30, MTDH, USP47, DDI2, EXOC5, ARFIP1, KLHL20, ZNF433, KLHL9, CAMSAP2, ZNF134, PHF20L1, ZNF570, NAP1L3, TNKS2, SCYL2, RP11-113D6.10, AFF4, USO1, ZNF287,
ZNF816, ZNF569, ARID4B, SHOC2, PPIP5K2, SKIC3, MIGA1, MAP2K4, SLC30A9, LEMD3, CCSER2, RSPRY1, NEMF, SEC31A, CCDC186, ATRN, DNAJB14, LMBR1, PTAR1, ZNF260, TRIM13, TAOK1, EXOC8, SLC25A46, KMT5B,
DPY19L3, DOCK7, MSANTD4, SH3GLB1, MAP4K5, ZNF112, ZNF623, LRP6, CUL5, GPATCH2L, PGM3, SCAF11, RC3H2, ZNF566, ZNF12, TMEM117, AKAP9, BNIP2, SRPK2, TRAPPC11, TMF1, UGGT2, CLTC, HYCC2, TBCEL,
RIT1, RBAK, PJA2, ANKRD50, ZMPSTE24, RANBP2, ZNF81, TRIP11, ZHX1, ANKRD13C, TMEM167B, ZMYM4, ZNF398, PDZD8, SEC23A, CRYBG3, ARFGEF1, ZNF615, ARMCX5, PPP3CC, SYNC, ZNF41, ZDHHC21, HEATR5B, IREB2,
KLHDC10, PIK3C2A, LNPEP, TET2, ZFR, AP5M1, NCKAP1, COP1, SOS2, KIF1B, ZNF148, ZNF28, IBTK, UTP14C, PRKACB, DAAM1, GSK3B, MED13, ZNF136, NAA30, MICU3, ENAH, FBXO30, TM9SF3, CNEP1R1,
TM9SF2, MYO5A, FAT1, LCA5, SEC24B, PARG, MTPN, ELMOD2, RNF6, BMPR2, ZNF14, DPP8, EXOC1, ITGAV, SSR1, RSF1, ZNF132, WDFY1, NUFIP2, LATS1, ZNF583, SCFD1, AP4E1, CRK, ZNF252P,
SLC9A6, CCDC6, DTWD2, HIPK1, ATP11B, PURA, SLC30A4, AP1G1, ANKIB1, GNG12, RNF180, TMEM168, RAB3GAP1, ZNF45, GJA1, URI1, PIGN, PAFAH1B1, AKAP11, THUMPD1, LPP, TRAPPC8, LARP1B, RAB2A, DICER1,
JKAMP, ZMYM6, SECISBP2L, LNX2, VPS54, ZNF613, SLC37A3, BRAF, CMPK1, ZNF549, VCAN, SENP6, LRP12, ZNF800, DNAJC10, ITCH, DCUN1D4, MINDY2, LYSMD3, AZIN1, SETD2, COG3, ZNF322, SPAG9, HCFC2,
RNF19A, RNF14, RAB18, FHIP2A, CAPZA2, FER, SGMS2, TMEM263, UBE3A, SEC24D, MON2, FBXO28, ANO6, FKBP14, PDLIM5, UBR2, MAP9, TTC3, PIK3CA, LPGAT1, ATF2, SLC39A6, USP46, MAPK1, ITSN2,
WDR41, ZNF671, CDK6, UFL1, CHD9, MINDY3, CHST15, RP11-701H24.9, ATAD2B, CASD1, ZPBP2, CDC73, SEL1L, PPP2R5E, BRD10, MACO1, RNF111, GOLGA5, ZBTB41, FARP2, KBTBD7, REEP3, UBA5, VPS4B, ZNF548,
ZNF225, STX6, PALS1, RBM41, MORC3, VEZT, ITPR2, SACS, FRS2, DYM, KLHL7, USP34, SLC30A5, MIB1, ZNF221, SYNJ1, TMED10, ASCC3, IDE, TMCC1, CALU, ZNF329, RNF11, APC, BPTF
